centrosome biogenesis variant WBPhenotype:0001903
Caenorhabditis elegans, WormEnrichr library Phenotypes WormBase 2018

Set type: genes associated with a phenotype

Genes (13):
air-1 cul-1 let-92 plk-1 paa-1 sur-6 skr-1 lin-23 sas-4 cyk-3 zyg-1 sel-10 rpt-4
